Transcription factor: ZNF624 (zinc finger protein 624)
Species: Homo sapiens
Database: DoRothEA, low-confidence levels D and E
Confidence scale: A (highest, curated) to E (lowest, predicted from motifs or co-expression)

Confidence E, positive mode of regulation (283):
BLOC1S5, SLF2, TMOD2, GLOD4, P2RX7, PUS7L, CMTR2, HVCN1, ZXDA, METTL25, TMEM14A, LZIC, RAD51D, NUBPL, DENND10, HHEX, ARPIN, MT2A, SMARCAD1, CX3CR1, RNF170, SMARCAL1, AKAP11, ADD3, ZNF43,
DYRK2, FANCM, MAT2B, SMAD1, EXD2, ZNF572, TRUB1, IFIH1, NBPF1, MAGEE1, HSDL1, C22orf46P, EXOC2, NSUN3, CCDC90B, ZNF501, CPSF2, SAMD9L, CCDC15, MSH2, NSL1, PTER, TMEM17, CDK1, ARHGAP19,
SNX30, ANKRD50, BTN3A1, ZKSCAN4, GAS2L3, FAAP24, MCM2, PAQR8, C21orf91, MCM9, CREB1, FANCL, LDAH, GLUL, NRIP2, ZFP82, SNX14, TMEM209, ZFP62, SEC22A, WDR48, ATF7IP, ZFP64, ACVR2A, CEP170,
ARL6IP6, FAM149B1, TCEAL8, ZNF280D, IL7, ZNF264, KIF20B, TASOR, PRIM1, ELMOD2, TRERF1, USP51, PEX12, PPIP5K2, SETDB2, ZFP14, BTN3A3, MARCKS, TBC1D5, FPGT, RNF2, TDRD7, LPAR6, TOGARAM1, SLC25A40,
SAMTOR, COG6, RHNO1, KBTBD7, SLC25A30, RBL1, MTX2, ZNF658, NEDD1, C4orf46, ZNF260, FUNDC1, SPMIP4, ARHGAP12, SACM1L, DENND1B, MT1M, NUDT12, SAMD9, MT1A, NMI, ARID4B, NR2F2, ALKBH8, GAL3ST4,
AASDH, ZKSCAN3, SUFU, HLTF, ANXA4, RUNX1T1, ZNF391, ZNF429, ARFIP1, IFIT3, LPCAT2, ZBTB14, WASHC5, RFC5, NAB1, DUS4L, APLF, ZMYM1, ITPKC, GTF2E1, DPY19L4, MLLT10, ZFP90, TLR3, VMA22,
KLHL9, TIPIN, ERMARD, ZFP69, ZBTB37, TCEANC2, WDR44, HFE, MT1X, DNMT3B, FBXL4, GTF2A1, ZNF684, LMBRD2, MAP10, TCEANC, TBC1D31, PATZ1, ITFG2, CCDC121, DCLRE1B, ZNF430, ARMCX6, IFT70A, APOBEC3G,
PCDH18, TMCC1, FAM13C, RCBTB2, RIGI, SCRN3, THNSL1, PTCD2, RNF182, SCAMP1, ZZZ3, KITLG, PLXNC1, PDIK1L, EDA, ACBD5, SFR1, GPRASP3, TLR7, BAG4, ORC5, RMI1, MPPE1, ZNF627, MTBP,
ORC3, ZNF675, FGD6, CETN3, STAM2, WASHC4, CBR4, SLC35E3, PRCP, GAB1, CCDC112, STX7, MBLAC2, RBM4B, PLK4, RBM43, DHFR2, CDC23, DUSP19, TUBGCP3, CIT, TRMT1L, NRROS, OSGEPL1, BET1,
C9orf85, MBNL3, ZNF619, MAP3K1, HPS3, RNASEL, BROX, INTS2, POLI, GORAB, SNX18, FAABTP, CDKN1A, NBN, CCDC191, GABPA, STAMBPL1, SLC35A5, CDK6, IFIT2, RAVER2, SCYL3, TMEM107, GOPC, FANCF,
AGPS, ABHD10, SASS6, ZEB2, GALNT11, KLHL28, ZNF180, ZNF85, SP3, ARHGAP28, ZNF138, GIMAP2, MGME1, POC5, STAU2, NEK11, DBR1, SKP2, HLA-DMB, LIPA, FIGNL1, KIFAP3, ZNF236, ZC2HC1A, CASP2,
DDX60, MOSPD2, PDCL, CILK1, SAXO6, AP3M2, CBX1, RASSF9
